# chloride transport

Organism: Candida dubliniensis CD36
Source: Gene Ontology annotations
Aspect: biological process
Evidence codes: IEA electronic annotation

The directed movement of chloride into, out of or within a cell, or between cells, by means of some agent such as a transporter or pore.

Genes annotated directly (3):
- GEF2 (Gef2p): acts upstream of or within, IEA
- CD36_84300 (uncharacterized protein): acts upstream of or within, IEA
- CD36_64780 (uncharacterized protein): acts upstream of or within, IEA

Identifier: GO:0006821
Parent terms: is a monoatomic anion transport; is a inorganic anion transport
